GO term: AMPA glutamate receptor activity
Species: Rattus norvegicus
Database: Gene Ontology annotations
Description: An ionotropic glutamate receptor activity that exhibits fast gating by glutamate and acts by opening a cation channel permeable to sodium, potassium, and, in the absence of a GluR2 subunit, calcium.
Identifier: GO:0004971
Synonyms: alpha-amino-3-hydroxy-5-methyl-4-isoxazole propionate selective glutamate receptor activity; AMPA receptor activity
Parent terms: is a glutamate-gated receptor activity
Aspect: molecular function
Evidence codes: IBA biological aspect of ancestor; IDA direct assay; IEA electronic annotation; IMP mutant phenotype; ISO sequence orthology; NAS non-traceable author statement; TAS traceable author statement

Genes annotated directly (6):
- Gria3 (glutamate ionotropic receptor AMPA type subunit 3): enables, IDA PMID:11834304; IBA; IEA; ISO
- Grid2 (glutamate ionotropic receptor delta type subunit 2): enables, IBA
- Gria4 (glutamate ionotropic receptor AMPA type subunit 4): enables, TAS PMID:1699275; IMP PMID:2166337; IBA; IEA; 1 more
- Grid1 (glutamate ionotropic receptor delta type subunit 1): enables, IBA
- Gria2 (glutamate ionotropic receptor AMPA type subunit 2): enables, TAS PMID:12554656; IDA PMID:19265014; IDA PMID:21172611; IBA; 1 more
- Gria1 (glutamate ionotropic receptor AMPA type subunit 1): enables, IDA PMID:19265014; IBA; IEA; ISO

Complexes and other annotated entities (1):
- GluA1-GluA2 AMPA receptor complex: enables, NAS PMID:30872532
